Thermoactinomyces vulgaris: curated Gene Ontology annotations
Source: UniProt-GOA
Evidence codes: EXP inferred from experiment

neopullulanase activity (molecular function, GO:0031216)
- tvaI (Neopullulanase 1): enables, EXP PMID:7548164
- tvaII (Neopullulanase 2): enables, EXP PMID:7763540
